Set: Marburg hemorrhagic fever
Species: Homo sapiens
Database: Enrichr library Rare Diseases GeneRIF Gene Lists
Set type: genes associated with a disease
Resource: https://www.ncbi.nlm.nih.gov/gene/about-generif

Genes (19):
- BAG3 (BAG cochaperone 3)
- EXT1 (exostosin glycosyltransferase 1)
- ITCH (itchy E3 ubiquitin protein ligase)
- RIGI (RNA sensor RIG-I)
- EIF2AK2 (eukaryotic translation initiation factor 2 alpha kinase 2)
- HABP2 (hyaluronan binding protein 2)
- MIR142 (microRNA 142)
- AXL (AXL receptor tyrosine kinase)
- KEAP1 (kelch like ECH associated protein 1)
- CTSB (cathepsin B)
- HSPA5 (heat shock protein family A (Hsp70) member 5)
- NFE2L2 (NFE2 like bZIP transcription factor 2)
- MERTK (MER proto-oncogene, tyrosine kinase)
- CTSL (cathepsin L)
- NPC1 (NPC intracellular cholesterol transporter 1)
- NPC2 (NPC intracellular cholesterol transporter 2)
- TYRO3 (TYRO3 protein tyrosine kinase)
- TMPRSS2 (transmembrane serine protease 2)
- PECAM1 (platelet and endothelial cell adhesion molecule 1)
